positive regulation of amyloid precursor protein biosynthetic process
Macaca mulatta, Gene Ontology annotations

Any process that activates or increases the frequency, rate or extent of the chemical reactions and pathways resulting in the formation of amyloid precursor protein (APP), the precursor of amyloid-beta.

Identifier: GO:0042986
Synonyms: positive regulation of amyloid precursor protein anabolism; positive regulation of amyloid precursor protein biosynthesis; positive regulation of amyloid precursor protein formation; positive regulation of amyloid precursor protein synthesis; positive regulation of APP biosynthesis; positive regulation of APP biosynthetic process
Parent terms: is a positive regulation of glycoprotein biosynthetic process; is a regulation of amyloid precursor protein biosynthetic process
Regulates: positively regulates amyloid precursor protein biosynthetic process
Aspect: biological process
Evidence codes: IEA electronic annotation

Genes annotated directly (3):
- ABCA2 (ATP binding cassette subfamily A member 2): involved in, IEA
- RECK (reversion inducing cysteine rich protein with kazal motifs): involved in, IEA
- SOAT1 (sterol O-acyltransferase 1): involved in, IEA
